Phenotype: pericellular component development variant
Species: Caenorhabditis elegans
Database: WormBase phenotype annotations
Description: Variations in the progression of structures/tissues surrounding a cell over time from its initial formation to its mature form compared to control.
Identifier: WBPhenotype:0000200
Parent terms: is a development phenotype
Child terms with annotated genes: cuticle development variant (105); basement membrane remodeling variant (4)

Genes whose perturbation gives this phenotype (2):
- dig-1 (Mesocentin): (allele) WB:WBVar00090123
- lam-1 (Laminin subunit beta-1): (allele) WB:WBVar00241583

Further genes annotated to more specific terms (109):
kin-20, cki-1, lin-29, rax-2, vab-19, alg-2, daf-1, sym-1, nekl-3, srf-10, pal-1, bus-4, let-7, T07D3.11, C07H6.10, bah-3, ina-1, vha-5, rbd-1, srf-2, 21ur-15583, daf-3, tat-1, nsy-1, grh-1,
hmgr-1, ifa-3, F59G1.10, tim-1, apl-1, lin-43, pha-4, bus-17, T25C12.11, cat-4, bus-12, dre-1, cut-5, nhr-2, mab-5, egg-6, F59G1.4, daf-11, daf-5, rbm-28, rack-1, alg-1, acn-1, sek-1, fust-1,
pmk-2, daf-8, ali-1, daf-7, glp-4, air-2, pry-1, cut-1, srf-1, vha-4, T25C12.12, sec-23, pst-1, trpp-3, srf-3, cut-3, nhr-49, ain-2, T07D3.10, F59G1.12, pash-1, che-3, lin-4, ain-1, F59G1.13,
bar-1, C42D8.13, cgh-1, cuti-1, dcr-1, bub-1, mlt-10, osm-3, lin-41, daf-4, daf-6, pat-3, lin-42, tax-4, prp-40, cut-4, unc-37, qua-1, tir-1, let-4, hbl-1, fat-2, lpr-3, lsy-22, cut-6,
bltp-3B, puf-9, adn-2, lin-3, daf-14, vha-1, lin-14, egl-18, sma-4
